Organism: Homo sapiens
Source: miEAA, GO Annotations mature

microRNAs (1):
hsa-miR-210-3p

microRNA set: negative regulation of apoptotic signaling pathway (GO:2001234)
